# cellular response to arsenite ion

Organism: Sus scrofa
Source: Gene Ontology annotations
Aspect: biological process
Evidence codes: IEA electronic annotation; ISS sequence or structural similarity

Any process that results in a change in state or activity of a cell (in terms of movement, secretion, enzyme production, gene expression, etc.) as a result of an arsenite ion stimulus.

Genes annotated directly (2):
- ZFAND1 (zinc finger AN1-type containing 1): involved in, IEA
- VCP (valosin containing protein): involved in, IEA; ISS

Identifier: GO:1903843
Parent terms: is a cellular response to arsenic-containing substance; is a cellular response to oxygen-containing compound; is a response to arsenite ion
